Organism: Homo sapiens
Source: GTRD 20.06 (part 11 of 18)
Method: at least one ChIP-seq meta-cluster of the factor in the promoter, -1000 to +100 bp from the transcription start site

Bound genes, continued:
STAU2, IGHVII-60-1, NRSN1, EID2, SYVN1, AC010168.2, SLC66A2, ENSG00000256494, LRRC7-AS1, ENSG00000250507, PRRX2, AL357518.1, CD58, KCNK1, CDKN3, EML4-AS1, H2AX, ENSG00000225975, APLN, ENSG00000283431, AP003774.1, ALDH4A1, ENSG00000233275, RN7SL481P, PPIEL,
LOC124900534, PLIN1, ENSG00000230807, PDCD6IPP2, LOC124904117, ENSG00000280362, ENSG00000279082, MIR7854, ZNF101P2, PREP, LOC124905292, MPEG1, RPL6P23, PGAM1P6, ENSG00000249650, ZMYM3, PALMD, GTF2F2, LINC00276, PARM1-AS1, ENSG00000256661, B4GALT4, ENSG00000258311, AC005586.2, GALNT16,
AC058791.1, CENPN, LINC02223, ENSG00000279722, ST6GAL2, IGHV3-29, CSN1S2AP, SLC22A9, ENSG00000249996, IGLC4, RTL6, LINC00415, CCDC144A, AGK-DT, FTX, OR51H1, TMEM123, AL445490.1, ENSG00000279946, ENSG00000229186, VWDE, RPL7AP6, ENSG00000250257, RPS2P19, ENSG00000277598,
LOC729998, RNA5SP490, MTR, ENSG00000235910, CARS1, ENSG00000254699, PLPPR1, VSTM2A, BLNK, ENSG00000268790, RN7SL541P, CDC26, HIGD1AP6, RNU6-1198P, CD81-AS1, AC013727.1, ENSG00000267463, FAM3D, AC119403.1, DYNC1I1, LOC124904411, MINCR, AC009134.1, RNF225, MIR579,
ENSG00000277524, TWSG1, AC008543.5, ENSG00000282940, ENSG00000233307, ENSG00000268903, CSP2, ENSG00000267048, MIR649, Z98884.2, NOX4P1, SYN2, ENSG00000258357, RGMA, FKBP10, F2RL1, ARMC8, FER1L6-AS2, ATF2, RN7SL546P, RARRES2P6, AL445307.1, SERPINF2, ENSG00000236447, ENSG00000236911,
LOC124905067, ENSG00000258623, ENSG00000279100, FCF1P4, EVPLL, NPRL2, ENSG00000237676, SNORD45B, ENSG00000274154, AL513304.1, MEF2C-AS1, CD164, BAIAP2L1, MIRLET7A1, MED25, LOC124902860, OR8K2P, ENSG00000182109, LINC00703, ENSG00000259522, ENSG00000272921, ENSG00000178734, PARD3, ENSG00000274235, TCEAL3,
ZNF576, TMEM204, PTGES2-DT, LEMD1, ENSG00000231707, LINC00454, RNU2-20P, ENSG00000237001, RNU6-444P, RNU6-1025P, ENSG00000235968, BMS1P3, KIAA1549, ECE1, AC026124.2, ENSG00000254811, CRTAP, FKTN, SERINC4, ENSG00000250103, WDR45, ELK3, PRELID3BP5, ENSG00000248652, KDF1,
FAM3C, INHA, ENSG00000275681, SENP8, BRI3P2, RPL9P17, ZFP64, RN7SKP94, AC131211.1, RPS2P34, PWAR6, WDR74, IGKJ3, CLDN5, ENSG00000222024, PRSS29P, AC027804.1, PGAM1P11, ENSG00000267771, GNG11, AC009065.5, ACTG1P14, LINC02056, TFPT, AL355483.2,
EEF1AKMT1, LOC100421202, LGALS8-AS1, PYGO2, MIR583, LIG1, ENSG00000174495, PTBP3, OR2AD1P, RABEPK, AC005261.2, ENSG00000231706, SCN1A, KCNMA1-AS1, AC136475.3, SLC25A19, AL442163.1, AC093725.2, LINC00928, ENSG00000237194, MIR8081, ELOVL3, RNU6-316P, CENPL, HUS1B,
LRRC37A5P, ITGA9-AS1, LOC101927269, ENSG00000247570, ENSG00000282912, TRPC1, LAP3P2, MIR604, OVCH2, AC068888.2, ENSG00000232832, ENSG00000234502, TMEM209, AP001005.3, AC121338.1, ZYX, ENSG00000239528, PTCSC2, AC108517.1, Z82202.1, ENSG00000215367, AC018557.2, LINC02179, RPL17P25, AC018521.6,
AC026316.2, BMI1P1, AL359694.2, RNU6-555P, PCGF3-AS2, PPIB, FAH, GTF3A, ENSG00000260285, ENSG00000250815, ENSG00000243915, RPS2P24, OR5M6P, BRMS1, ENSG00000249515, AC026462.2, RN7SL815P, OOSP1P1, AC120498.8, MTCYBP8, TAP2, DNAJA1P2, ENSG00000279369, TRGV10, ENSG00000283208,
AC007953.1, C6orf15, SLC25A18P1, AC016586.1, MRM3, AIPL1, AL133260.2, FCF1P9, KEL, RDH10-AS1, OR14L1, LINC02983, CCNO-DT, ARPC1A, JAKMIP1-DT, CPE, STPG2-AS1, PRKCD, ELF3, HOMER1, BIN1, AC106028.4, AC011451.1, SHCBP1L, MIR8083,
LINC01985, IDO2, B3GAT1, LINC02532, ITIH4, ENSG00000254888, ENSG00000279741, AC023813.1, AC010530.1, ENSG00000279306, RNU6-767P, AL035541.1, RRP7BP, UBL4A, EBI3, AP005242.3, ARID4B, BLOC1S5-TXNDC5, PBOV1, QTRT2, ITIH5, TTC33, RPS27AP19, TMCC3, ENSG00000198106,
ZBTB3, AL133163.2, GPC6, ENSG00000254680, NUP133, ERCC4, LOC110467522, AC005519.1, ZNF688, EHMT2, NDUFV2P1, ZFAND2B, TAMALIN, ENSG00000187695, RNASE4, RNU6-370P, ENSG00000224689, RDH14, TTC13, ENSG00000275801, ENSG00000103200, MIR4502, PPP5D1P, HNRNPA1L3, CCSAP,
MIR548C, ENSG00000242703, AL132989.1, LOC101930028, TSPAN4, PCMTD1, AL137796.1, VPS51P18, RNU6-1125P, EEF1A1P49, FARSB, SPRTN, ENSG00000278980, CCDC81, AC044798.2, ENSG00000273515, SAC3D1, ENSG00000253227, ENSG00000229316, RPL21P127, RNF215, SELENOS, RN7SL442P, ENSG00000272407, AOX2P,
ENSG00000279528, ENSG00000259652, ENSG00000162840, LARGE1, ENSG00000254195, ENSG00000276058, ENSG00000249365, TRIM14, ENSG00000237842, ENSG00000233492, NUTM2B-AS1, NAB2, RNU6-2, GAPDHP49, MAGI1-AS1, LOC124900259, RNF5, NT5DC1, WASL-DT, FABP5P3, TRAC, PCBD2, ENSG00000281370, ENSG00000237612, ENSG00000259461,
PRO1804, ENSG00000276945, MBL2, SNORD56B, AC002551.1, LINC02069, ADARB1, ALX3, ENSG00000244619, CHKB, LOC100422106, AL158834.1, LINC01909, PHF5A, RIPK1, GTF2I-AS1, C1orf226, ANKS6, LOC100287290, LINC02742, TNIP3, ENSG00000236459, AC013549.3, BHLHE23, MEGF9,
AC093752.2, SRRM3, FAM86B3P, MT-ATP6, MRTFA-AS1, ENSG00000278905, ENSG00000259700, DIPK2B, AC008456.1, LOC124900559, ENSG00000196951, C1orf198, ENSG00000256465, AC021242.3, ENSG00000229979, MYOCD, REEP2, ENSG00000197258, ENSG00000258077, AC007403.1, PIGM, AL512643.1, RPS6KA4, IL10, ENSG00000226862,
PRKCB, FXYD5, ENSG00000279034, CHMP6, AC007406.5, ZNF652-AS1, ENSG00000271402, RELA, LINC01781, ETNK2, SDC3, ENSG00000228790, PRSS22, ENSG00000228118, CACFD1, ENSG00000274874, RNU6-1083P, MMP16, AC124312.4, HGSNAT, ENSG00000238275, ARPP21, LOC124900446, DLEC1, PRPF4,
ENSG00000282968, AC103764.1, SEH1L, AC135178.6, LOC101929130, ENSG00000196390, MIPEPP3, AC025822.2, LINC01366, ENSG00000224149, RNA5SP448, ENSG00000226822, ENSG00000279447, DDX60L, THAP2, ENSG00000259301, ENSG00000213003, ENSG00000262106, ENSG00000230690, C11orf98, ENSG00000277427, H2AL3, POP5, ENSG00000259053, LOC124903101,
AC011468.3, GLB1, ENSG00000222895, LOC101928797, AC092941.2, KRT8P21, TRMT1P1, SNHG5, C12orf60, POLN, ENSG00000280265, TXNDC12, NCOA7, ENSG00000235181, GPHA2, AC114760.2, SEMA3F, SNORD14A, AC007688.3, AP003785.1, ENSG00000256276, CFAP44-AS1, TRBV11-3, PSD, WWC2-AS2,
IGLV1-36, RNU2-30P, LOC124900268, LOC107986208, PLOD2, ENSG00000254428, AC009269.4, GALK1, ELOA3D, FDFT1, ENSG00000252200, CENPW, FAM8A1, RNA5SP240, ENSG00000272917, RNA5SP145, C17orf114, LINC01549, GMCL1, AP002478.2, AP001020.1, MZB1, MIR6892, CALY, KCTD14,
RPS23, FAM174A-DT, ENSG00000230216, ENSG00000198277, RNU6-1073P, ENSG00000231770, ENSG00000279951, PRRG2, NHERF1, KNG1, MIR3941, FUT4, NAA35, TUBB8P6, ARHGEF6, ARHGEF11, AC011509.2, EPN3, TRIM67-AS1, AL358115.1, AL121987.1, PHF3, RPL23AP90, ENSG00000246982, ENSG00000181355,
ENSG00000237265, DHRS12, AC105020.5, ZNF37BP, SLAIN2, ENSG00000124593, ENSG00000259450, MIR4698, DRC3, MTCO1P31, MIR3926-1, WDR24, LINC03125, RPS20P20, TCEA2, RPL17P18, AC116003.3, ENSG00000266520, PRRC1, ZSWIM8, RGS9BP, ENSG00000214110, DDX11L17, MIR1224, ITGAM,
MIR4296, DBNDD1, RXYLT1, COCH, ENSG00000238038, AL157413.1, AC097173.2, AC090912.1, RNU6-1299P, ENSG00000231855, DAP3, PLAAT4, RN7SKP105, RNU6-308P, ENSG00000258064, DMRT2, ZCCHC7, SAT1, SLC38A6, MYO15A, IL17RC, ENSG00000279214, SLC20A2, DUXAP1, ENSG00000216412,
ENSG00000283421, C11orf98P3, SCN5A, ENSG00000226536, RNU6-1290P, ENSG00000258010, TRAV40, ENSG00000250027, PFDN6, RPL37P11, ZNF501, TEAD3, LOC124903094, ENSG00000279144, ENSG00000248635, NKX2-3, IL17C, ENSG00000227758, AC113167.1, SNORA22, ZBTB40, SLC35D1, AC109492.1, MTA1-DT, RNU6-27P,
UBB, PDGFRA, RN7SL363P, LINC00957, ENSG00000267335, ABITRAM, FBXL6, SCGB2A2, LINC01233, ENSG00000276664, COMMD6, ENSG00000233013, HJURP, SHBG, ENSG00000259481, ENSG00000258894, ENSG00000255276, ENSG00000236616, CFAP99, ANKRD54, LINC02328, APH1B, DMRTA2, MPPE1, RPS20P9,
ENSG00000250715, ARL14, CRTAC1, TUBB2B, ENSG00000255432, ENSG00000235929, DNAJC25, AC027801.3, ENSG00000258477, SYCE1, RNU7-196P, TAF12, LINC00501, AC026719.2, ZBED2, AC002375.1, ENSG00000278572, ZNF839P1, MIR4654, MIR1250, RNU6-1006P, PSAP, NABP1, ENSG00000280097, IGHV3-66,
NPAP1, MYL2, SGSH, MIR6131, AC006013.1, AC008906.1, ATP8B3, RBP4, ENSG00000279579, FOLR2, ENSG00000225857, ROCK2, PHYKPL, BX072579.1, TAB1, AC005013.1, CCNE2, ENSG00000256594, RPS23P9, ENSG00000277397, SPATC1, AL161937.1, ENSG00000275515, CD82-AS1, MEN1,
ENSG00000279329, ENSG00000279752, ZNF622P1, AL353615.1, RTEL1, ENSG00000220378, AL121782.1, LKAAEAR1, ATF7-AS1, MIR8054, LINC01259, UFD1, ENSG00000250790, LOC100652967, H3C6, RAB6C, AC145207.2, MAGEL2, DPP8, ENSG00000279122, AC015660.2, PPIAP68, ENSG00000281167, MIR7851, TXNL4A,
ENSG00000220030, RPS17P13, ENSG00000267595, AL512598.1, ENSG00000222604, CMTM4, ENSG00000214867, TRBV5-1, KLRK1, GLRX3, AF131215.2, RN7SL1, RNY4P28, OR5AO1P, RAB8B, EIF3LP3, RN7SL784P, ZNF582, KNTC1, NPPA, CARNMT1, ZKSCAN2, KRT8P33, STKLD1, INTS7,
ACTN4, AEBP2, AC016405.2, METRN, LINC01451, AC084782.3, KRTAP5-7, ENSG00000280083, PPTC7, SNX2P1, AC074389.3, PSMD7-DT, GVQW3, NRIP3-DT, RNA5SP201, GABRA6-AS1, RNU2-52P, PIK3CB, IKZF5, ZNF850-DT, ENSG00000258117, ENSG00000179082, LINC03051, GCLC, ENSG00000277973,
MYL4, CD163L1, ENSG00000279289, ZBED6, RN7SL23P, AL449423.1, ENSG00000244879, PRELID2, TFCP2, LINC00668, ENSG00000176998, UBE2F-SCLY, LINC02141, AC120024.1, ZNF559, AC006270.1, TUBB4A, JAKMIP3, MIR4733HG, ENSG00000237758, ENSG00000279045, ENSG00000279018, GPC5-AS1, ENSG00000282907, RAMP3,
ENSG00000279766, RNU6-738P, AC002398.2, TMCC1, ENSG00000248209, LY86-AS1, ENSG00000230918, AC012150.2, CCT8L1P, TBC1D10C, ENSG00000259856, ENSG00000274973, FASTKD1, CD63, AC244517.4, GARIN6, CGRRF1, ENSG00000248942, METTL5, ENSG00000166984, AL139230.1, CCDC34, HLA-DRB6, ENSG00000225507, AURKA,
ENSG00000224968, LINC03095, DDX39BP2, ARL2BP, HADH, LOC105370460, POLR2H, TAP1, ENSG00000235818, ENSG00000242602, RAVER1, ZNF250, AP006259.1, DSCAM-IT1, MIR3939, PDCD10, PCDHB11, ARSK, GRIFIN, ENSG00000257897, CASC8, CHKB-DT, AC007036.1, RAB14, TFF1,
ENSG00000258590, LTBR, ZNF112, PDAP1, MAB21L2, SLC35D4, AC122707.1, GPS2P1, PFN4, ALG10B, MANEA, SLCO1C1, LMBRD2, E2F3, PAM, NDUFA9P1, TRBJ1-2, ENSG00000280002, APLF, OPTN, ENSG00000184068, OTUB1, CASC23, DMRT3, LMAN1L,
PPP3CB, RN7SL143P, ENSG00000236942, H3-3A, FLRT3, SUGT1-DT, LINC01322, KCNU1, ENSG00000250299, FAM41C, PNKP, TIGIT, MIR3189, ZDHHC16, ANKRD50, NME9, ENSG00000218792, ASNS, TLN2, RBM12B, CYB5B, ENSG00000229122, RPS27AP12, AL359922.2, ENSG00000224231,
MIR8073, ENSG00000270627, ENSG00000231228, ENSG00000220256, UBE2QL1, RPL21P64, RN7SKP202, LINC02963, ENSG00000230750, LINC01342, CCDC28B, RNA5SP293, MC3R, CRACR2A, U91328.2, ENSG00000228231, ZNF780B, AL008718.2, FMNL3, IFIT5, CHD1, SNORD115-46, WNK2, ZFYVE28, ENSG00000213157,
SHE, ENSG00000254215, ARHGEF19, UBR1, TAS2R15P, ENSG00000274827, CCDC102B, VSNL1, CTRB1, SOX12, SPG21, LONRF2P1, ENSG00000224854, PCNA, LGALS1, SLC9C1, TRAJ10, AC023794.6, MTCO1P58, GCDH, MTCYBP35, NLN, IER3, LINC02410, CRELD2,
ANXA2R, AK6, RNY1P1, ENSG00000226261, MESTP3, ENSG00000213560, SCARNA14, ENSG00000278951, SPATA31B1P, ENSG00000234382, SLC9A2, ENSG00000258256, ENSG00000251495, AL138899.1, ENSG00000173366, CENPA, ENSG00000262302, AC245884.10, HNF1A, RNU6-897P, ENSG00000261242, RNU6-1258P, DLGAP3, TCHH, HMBS,
TRIM41, LIMA1, LOC124904039, RABGEF1P2, INKA2-AS1, CREB3L4, AC093879.2, ENSG00000274481, CD48, PITRM1, CPEB2, UCHL1, AC002347.1, LY6G6F-LY6G6D, ENSG00000280193, TUG1, ENSG00000278895, ENSG00000279960, TMEM238L, TRIM60P16, ATP5MJ, TIAM2, FSCN1, ENSG00000259059, RN7SL445P,
ENSG00000279246, ENSG00000251548, ENSG00000217862, RNF44, DGCR11, OGFOD2, COMMD5P1, ENSG00000272931, ENSG00000248374, ANKRD53, MIOXP1, OR13C2, LOC392196, LINC02115, ENSG00000213126, OPCML-IT1, THAP10, MIR3195, LOC105370792, AC121757.1, SPNS3, DDHD1, LAMA2, LSINCT5, ENSG00000248538,
TRAJ11, FLJ33534, TRAPPC12, ENSG00000215326, RCSD1, ENSG00000241993, TRBV30, GNPNAT1, PLBD1, AL356441.1, CHST10, ENSG00000256704, AC009041.1, PSMC1P5, ENSG00000275372, AGMAT, ANKRD33B, CAMSAP3, MIR3915, KCNJ1, PNMA8A, PFKFB1, MCUR1, MSTO1, TMEM179,
ENSG00000248821, MED30, ENSG00000228799, SDR16C6P, TMEM170B, AL157359.1, AKR1C3, TEAD1-AS1, PDGFRL, FAM149A, ENSG00000279586, ENSG00000125385, LCMT2, MRPS22, AQP1, POU3F1, OR4C6, LOC124904808, CARS1P2, PITPNM1, YPEL1, AC139887.3, MIR5583-1, ENSG00000281721, IGHV4-30-2,
ENSG00000251106, RAB11FIP4, CALM3, ZNF628, RNU6-123P, ENSG00000272657, LINC01209, ENSG00000237148, OR6C1, CT55, ENSG00000277967, KLHL32, LINC02848, RPUSD3, MTATP6P2, TXNRD1-AS1, RN7SL371P, MRPS36P5, RNU6-1075P, ENSG00000269352, ENSG00000264176, RNU6-501P, PKD1L3, TMEFF1, H2AC4,
NVL, TAF1A, RAD18, ENSG00000265798, AL583810.2, ENSG00000271192, ENSG00000283553, RPL31P18, AC108449.2, ENSG00000271707, AL356961.1, RNU6-301P, ZC2HC1C, LINC00667, ENSG00000257169, LINC01144, ENSG00000257389, ENSG00000238138, CDC34, NLGN4X, NMNAT2, SNORA70I, PAPLN, USF3, OR4M2B,
ENSG00000248641, ENSG00000223586, AC010181.2, ENSG00000237663, AP000892.1, GSEC, RPL17P31, RNU6-235P, AC136285.2, RFKP3, LAT, RHOH, IGFBP7-AS1, ENSG00000259564, ENSG00000276185, AC009097.3, PHF23, LOC100294713, PPM1J, VPS72, ENSG00000233830, ENSG00000248763, AC020656.2, IBA57-DT, MED13L,
LOC101928008, CRACDL, ENSG00000250162, KLHL31, AC017104.3, PML, CHADL, VGLL1, DNAJC19, DPH5-DT, MAP3K3, ENSG00000230849, AKR1C8, AMBP, UTP14C, RPL12P46, AC091987.1, AL035420.2, LOC102724637, SNORA71D, ACP4, CNTNAP5-DT, AC132192.1, TINF2, OTUD1,
PTP4A2, ENSG00000218143, LOC124900411, CREB3L2-AS1, ENSG00000250560, AC138512.1, ENSG00000227038, EEF1B2P8, SLC38A9, VCF2, PRAP1, SLC46A3, FAM227A, VSTM2L, FCRL2, AC093916.1, ENSG00000257292, PEX14, OR6K4P, LINC02053, ENSG00000230068, LINC02014, RBAKDN, ENSG00000248993, ENSG00000255188,
AC087863.2, ENSG00000253195, NASP, AC080013.5, AL663074.1, MARK4, DDA1, OR8B8, ENSG00000270830, ENSG00000200966, RNVU1-28, WDR53, LOC100420880, ZNF701, RPL26P3, ENSG00000213735, HACE1, KLF7, LINC02953, DTWD2, VDAC1, ENSG00000254283, ENSG00000228665, CAP2, PEAK1,
ENSG00000280717, ACTR3B, AL512662.1, LRRC73, DHX36, RNY4P27, HIGD1B, AC008957.3, ENSG00000213046, AL118558.3, AC011497.1, SLC46A2, RPL5P2, ZNF831, MTX1LP, HPS1, ENSG00000268266, ANAPC10, AC011891.2, MIR3650, MTDH, GATD3, ENSG00000253512, ENSG00000228711, LOC124901861,
PABPC5-AS1, AHDC1, CMARR, AL121906.1, AL023581.1, ENSG00000233691, ENSG00000260342, AC125494.1, GRAMD1A, UBE2E2, IL18R1, CAP1P2, ENSG00000244061, AC027117.1, BOLA2B, AL118556.1, LOC105372558, AC005387.2, MIR3662, AL355306.2, AC009560.1, C4orf17, RP1, PCDH7, RNF7,
PAOX, EEIG2, POLQ, ENSG00000198948, CYS1, ARPC1B, CASC16, DAP-DT, MAL2-AS1, ARHGAP12, LARGE1-AS1, LOC107986237, ENSG00000213830, BNIP3P11, TMEM171, ENSG00000146147, AC007336.1, AL121901.1, RFPL3S, IL17RB, MTCYBP23, LOC105372524, ENSG00000257883, RBMX2P1, IGF2BP1,
ENSG00000270987, TM7SF2, MYOM2, LOC100533667, RN7SL670P, SMIM28, ENSG00000204685, EPB41, ENSG00000268543, EID3, TMEM223, LOC124904669, ENSG00000231335, MREG, ENSG00000242915, ENSG00000248293, TMEM165, ENSG00000258325, ENSG00000261144, AC072039.2, EXOC5, SYT9, GFI1, AL139424.1, MIR659,
IQCF4P, RN7SL625P, FZD7, RPS2P6, ATP9B, ENSG00000176912, OR5B21, TRAJ43, REXO4, RNA5SP53, LINC00605, TIMM10, RNU6-150P, BMERB1, D21S2088E, EN1, RNU7-195P, LOC102724849, RNA5SP22, LRRC78P, ENSG00000281331, ENSG00000271202, NUP62, TTC14-DT, RPL35AP18,
LRP3, UQCC4, ENSG00000275919, STAG3L1, RPL21P25, ENSG00000279703, PICK1, SSRP1, LINC03126, TARS2P1, MBD1, ENSG00000228953, PXDN, ARMC12, RPL21P96, P2RX2, CELF2-AS2, SNORD113-9, ENSG00000256206, CALML4, ENSG00000278819, RNU6-543P, ZBTB17, ENSG00000226040, OPN4,
OR1AB1P, ENSG00000254427, DNAJC13, DNAJC28, LINC01376, NOTCH1, AC103724.3, AC087392.5, ENSG00000231654, GART, ENSG00000236141, NSMCE4A, ELAPOR2, RNU6-319P, ENSG00000252352, MYBL2, AC044802.2, MIR302C, AC009133.4, ENSG00000223813, ENSG00000279994, SNRNP35, ZNF74, PAQR6, NLRP12,
PLAUR, RGSL1, AL591845.1, RNU6-1117P, LOC100421673, ENSG00000258956, SEMA3C, GSTP1, NTM-AS3, AC022915.3, ENSG00000236190, JADE2, RAX, PKDREJ, USP17L24, ENSG00000232979, NRARP, TRIM9, HOXD13, KAT7, CDIPTOSP, AC002401.1, OR5AC2, ENSG00000197376, KANSL1L,
GLA, ADGRE5, LINC00648, AC092818.1, NUP210P1, ACKR4, PDE8A, AL449266.1, TMEM60, RN7SL752P, ENSG00000231099, AL133396.2, RNF11, KRT8P36, AC104211.3, PCBP4, MGAT5B, ZNF22, BTN3A1, SPINT3, AC068389.3, LARP7, ENSG00000224092, ENSG00000226440, BPIFA1,
CHEK2P2, LOC100421775, LINC03103, RNU6-420P, LGALS12, LYSET, ENSG00000273872, LOC100419654, AC002480.4, MAP3K8, IGHV1-45, HMGXB4, CXXC5-AS1, ENSG00000242293, ANP32E, LINC01695, ADAM23, ENSG00000267742, CACNG5, LINC00993, FBXL16, UBL7, PTGES3, ENSG00000255311, RNU7-107P,
CTTN, DPF3, FRMD1, RNU6-411P, RPL30P13, AC064807.4, RNU4-74P, TRPC6P9, MIR378J, AC092718.4, MIR3689A, OCRL, AC127002.2, ENSG00000233963, MYO3B, MIR4264, WNT7A, ENSG00000267129, PALM2AKAP2-AS1, ENSG00000254536, OR1N2, AC019254.1, PAQR5-DT, ENSG00000278144, ENSG00000231536,
RAB32, RNU6-1204P, ENSG00000248708, AL121929.1, ENSG00000227363, ZC3H14, ENSG00000269741, ENSG00000262181, APBA2, FAM174C, LINC02506, LOC105372066, GHSR, GPCPD1, MIR1228, RN7SL526P, GSDMD, DUX4L26, TLX2, TTN, SNORA22B, HES1, ARHGAP29, ENSG00000259678, ARMC9,
CCNL2, KCTD16, AP003354.2, KCNF1, ENSG00000258285, CXCR4, SLC6A2, ENSG00000234518, AC005618.3, CHMP1AP1, CYB5D2, AC104071.1, RNU6-399P, AC087289.4, AC103949.1, AC022007.1, ENSG00000259897, ENSG00000279357, EIF3EP3, WARS2-AS1, ENSG00000253341, CPEB3, HLA-DQA1, AC120114.2, AC015961.1,
SDHAP1, SLIT2, C8orf44, CIMIP1, KRT19P2, AHCY, OXCT1, TARID, ENSG00000233806, EEPD1, ENSG00000229672, AC019080.5, MIR6797, ENSG00000269307, KLHL2P1, DPM3, UBR7, AC036214.2, TMEM239, CASKIN2, ENSG00000264845, CRLF1, ENSG00000237074, AP005120.1, RNA5SP269,
KRTAP19-6, PLXNB2, RABGGTB, CAPN8, HLA-DOB, ENSG00000273345, MIR3154, ENSG00000259532, ESPNL, MRPL57P1, WASH2P, BABAM1, AL034349.1, AC068768.1, LOC105376219, ELAVL4, ENSG00000255401, SGPP2, GREB1, ID4, ENSG00000260103, EIF1AXP2, TRIM3, AL512303.1, ENSG00000232668,
ENSG00000269896, AK2P1, LOC100533670, ENSG00000279416, TP53I13, ENSG00000255730, AC025262.1, H2AC14, ENSG00000258881, ANAPC4, ENSG00000257773, ENSG00000279670, TRBV12-4, RGS18, AL049840.6, TBCK, ACOXL, RPS29P23, PPIAP41, PLCXD2, GJB7, RNU6-136P, AC002094.2, ENSG00000267446, KIF17,
PARP6, ABCA8, GTF2A1, FH, CLDN23, NEK7, SCAT1, GAB1, HNRNPCP8, DTNA-AS1, APPBP2, MTCO2P29, ATMIN, RPL36AP47, USP46-DT, ENSG00000258628, ENSG00000255583, EPPIN-WFDC6, ENSG00000234709, RNVU1-19, MRPL57P6, TTC9, RNA5SP213, CDC45, ENSG00000232595,
AC124276.1, AC011333.1, ENSG00000227706, CSRNP3, RNU6-236P, SEZ6, LDB1, DCST1, ZBTB34, ENSG00000265125, AKAIN1, TNFRSF25, ENSG00000270781, LOC102723878, ENSG00000224366, ENSG00000223724, RPL36AL, NWD2, ENSG00000234999, RNF25, ENSG00000279231, ENSG00000269028, LRRTM3, GTF2H3, WFDC9,
DYRK3-AS1, GCM1, LOC124900265, AC008742.1, AC027031.2, AOPEP, LINC00687, ENSG00000259259, RN7SL230P, ENSG00000235563, APOC1P1, OPHN1, MIR34B, TTC4P1, RNU6-658P, AP001046.1, FAM9B, NELFCD, ATP5MFP7, LNC-RHL1, ENSG00000270469, ZNF460, RNU6-145P, AC008269.2, CR559946.2,
ENSG00000260490, FBXL22, ENSG00000228512, AL162431.1, ENSG00000263450, RN7SKP64, MARCHF6-DT, RAD50, TRIM68, ENSG00000272554, ENSG00000259242, ENSG00000228044, FKBP4P6, ENSG00000232249, SRSF2, SUCLA2-AS1, HNRNPA3P9, SNORD116-16, LOC124900408, CDKN2B, LAPTM4B, METTL6, MRPL22, SLC5A5, ATG2A,
ENSG00000185203, ENSG00000264488, AL137009.1, ZDHHC8BP, AC008799.2, GLUD1, ENSG00000235044, ENSG00000233868, MIR3185, ZNF646, RNY3P11, LAMTOR5, AC084357.2, RNF126P1, RIDAP1, CASP8AP2, PM20D1, Z82214.1, LOC100420845, LOC100130357, GPRC5D, OR7E108P, CHD8, MIR6818, AL022100.2,
RNU7-73P, SNHG10, ZNF566-AS1, CD63-AS1, DTWD1, AL049777.1, TERF2, TGFBR3L, SGIP1, EPC1, HCRTR1, NPC1L1, ENSG00000239763, AC060234.1, JSRP1, TPTE2P3, ENSG00000261612, SLC51A, GABRB3, ENSG00000263125, WBP1LP5, CTR9, RNU6-933P, TOR1AIP2, OSTN-AS1,
LINC00210, ENSG00000262304, ENSG00000237039, SSUH2, GINS1, AC130371.2, LOC124902847, MFAP5, ENSG00000230402, SAMHD1, DDX49, ENSG00000236822, KLK3, LINC03143, ENSG00000283101, LIPK, RN7SL847P, ZDHHC8, TRA2A, ENSG00000259572, SIPA1L1, WFDC1, HCN2, MTCO3P16, ENSG00000281608,
ENSG00000263748, LRP8, ENSG00000234446, POLG, RD3L, TOP2B, MYLK, HOXD10, LYRM2, LIPI, AP003068.3, TMEM140, INSL6, MLYCD, RPL5P18, SNORD12, AC003685.1, AC100774.1, AC083841.2, TBL1Y, NEK11, ENSG00000271200, MAN1B1-DT, DNAJC5B, FTH1P10,
ENSG00000237892, AL450267.1, KRT8P45, MYH9, RPL21P33, RPL23AP1, DDX21, SDCBP, AATBC, TRIM43CP, ENSG00000261071, SCT, RNU1-103P, ENSG00000267047, STEAP4, MIR1262, AC005779.1, MX1, CCZ1, ENSG00000253563, MARCKSL1, TNFRSF10C, PTGFR, RNA5SP296, PCDHA11,
RNF126, LOC105379311, AC107982.2, ATP2B4, SEMA3A, LOC100422685, EEIG1, FLJ40288, GOLM1, MYO1E, ENSG00000278913, ETF1, AC123912.1, RNU6-1163P, GNAT2, ENSG00000270273, AL157373.2, ZMAT3, CDK17, ENSG00000258896, RTN2, ENSG00000270578, GCATP1, SHMT2, ENDOU,
AC106791.2, ENSG00000258653, RPL24P3, TEX30, ENSG00000271888, ENSG00000236107, PRR4, ENSG00000255121, RPL28, MRPS17P1, RPS6KA5, CLEC9A, ENSG00000252284, SRPX2, PRADX, C1orf115, ENSG00000282097, INTS6L-AS1, VCP, RPL36P10, AK8, AL032821.1, ENSG00000251411, ENSG00000279372, PRKN,
ENSG00000234122, AL049775.2, ENSG00000229751, RAB10, ENSG00000242687, MAPKAPK5, AL049833.2, AL133299.1, AADACL2, ENSG00000223831, ENSG00000266009, RNU6-800P, AL356652.1, MTMR10, RPL21P14, HERC2P2, RPL34P27, C20orf141, HPX, ENSG00000275157, LOC107987282, ENSG00000227624, MGC27382, CWF19L2, KCNJ13,
RUFY2, PUDP, SNORD116-30, AC007292.3, RPL34P3, ENSG00000278448, DARS1, RPL10L, PRELID1, BNIP3P17, SEC22A, ASCC1, RNU6-230P, SERPINA9, NLK, CSAG1, ENSG00000277914, SLC38A4, ENSG00000253879, SPMIP2, AC026495.1, STPG3-AS1, AL589765.4, LOC124902623, AC010326.3,
GTF3C4, ENSG00000230866, ENSG00000257129, NDUFB10, AL591926.5, ENSG00000224094, PATJ, ENSG00000250999, EHBP1L1, ENSG00000225510, SBNO1-AS1, ZFR2, SLC10A3, ENSG00000276873, MXD4, AC021549.1, RN7SL377P, AP003031.1, SCLT1, ZNF888, YTHDC2, ENSG00000223899, IL2, ZFR, RPL7P37,
CENPF, AC021860.1, AC069209.1, ZNF385A, RPS27, APRT, ENSG00000249773, NUDT21, AC018521.3, GRK4, ZNRF3-AS1, RABGAP1L, CYP17A1, GTPBP4, DENND1C, ATP1B3, LINC02829, RNU6-296P, ENSG00000245552, HCG27, ENSG00000242531, ENSG00000228473, KCNAB1, ADARB2-AS1, USP17L7,
RNU6-590P, ENSG00000232743, RACK1P2, ENSG00000266953, NBEAL1, CD163, PCDHGA6, TCTA, GGCTP1, RNU6-1086P, KIF2A, ENSG00000234354, EVL, ENSG00000228979, ENSG00000229836, ENSG00000253865, AC061975.4, CTBP1-AS, AC010424.2, DEPDC5, AC019133.1, RNU7-188P, CENPK, ENSG00000251431, ENSG00000259273,
TRMT61A, CTLA4, LINC01419, HLA-DQB1-AS1, RPL8P3, AC096711.2, AL035691.1, BRDT, RPS6, GOT1, VSX1, ENSG00000242552, NCLN, C9orf152, ENSG00000272154, ENSG00000255059, MX2, LPAR1, MRPL36, RNU6-388P, RN7SL555P, AC022695.3, KCNJ5, MEPE, ENSG00000232970,
ENSG00000261375, EDN1, ENSG00000223803, BLTP3B-DT, ENSG00000280348, AC007285.2, IGSF1, ENSG00000254336, ENSG00000266036, GPAA1, HSF4, SYTL2, COX16, SNORD114-2, AL513523.4, ARF5, ENSG00000271477, RBKS, RNU6-695P, COL4A2, KHDRBS3, WLS, AL109914.1, RPL26P30, MTTP,
SLC7A13, AL138820.1, ENSG00000229468, AC087289.5, PDE2A-AS1, IGLV2-28, OR6C70, ENSG00000270975, IGKV1-22, ENSG00000229717, ANKS1B, ENSG00000249337, ENSG00000227492, MAGIX, DPH5, TUBA8, SNORA23, AC073941.1, HTR1E, ENSG00000257097, ENSG00000270699, ENSG00000255892, IGHVII-33-1, SYNPR, CRYBA2,
AL136301.1, AC024257.5, AC008735.4, TNFRSF6B, AL023803.3, SNORD116-23, ENSG00000233098, SNX14, AC074044.1, TMEM33, RNU6-155P, GJD3, ENSG00000187952, AC034234.1, ENSG00000213082, GDF1, KRT18, ENSG00000270433, PCDHGA8, ENSG00000272579, RNF43, BBLNP1, ATP5ME, GP1BB, GNPDA1,
OR5BC1P, ENSG00000276418, AL157817.1, ENSG00000268379, ENSG00000270997, KRT28, ZMYM5, LRTM2, ACBD7, CTTNBP2, SLC6A14P3, ENSG00000258560, ENSG00000253975, LOC105370455, ENSG00000277732, LINC00463, CES3, ENSG00000272647, MIR548AH, ENSG00000224295, AL133370.1, COPS2, RN7SL735P, LOC286177, RNU6-783P,
MED15P3, ENSG00000264373, ENSG00000279454, AL031773.1, AC004908.1, ENSG00000245468, SMARCA4, ZSCAN31, AC092159.3, YAF2, AC025165.4, MTCO1P47, MALT1, ENSG00000259010, ENSG00000271749, AC091167.5, PLCD4, BRINP2, SPINK6, RN7SL274P, CIDEB, NRSN2, RNVU1-17, ENSG00000213962, TBPL1,
PHACTR2P1, MRLN, PATE2, LINC02906, RN7SL749P, MIR548AU, NPR3, OR4D2, ENSG00000237331, RN7SL843P, ENSG00000253794, SACK1A, SUN5, ENSG00000272180, ENSG00000231351, LCE1C, RNU6-1240P, BEND6, OR10U1P, MBD4, RNA5SP194, ENSG00000214727, RN7SL165P, PTDSS1, TBC1D20,
PRMT3, ENSG00000241362, MMD, TEKT3, ENSG00000231702, SYN1, HNRNPU, LTO1, ENSG00000261549, ENSG00000224677, MIR554, LOC100419775, SH3GL3, LOC105377134, RN7SKP277, GREM1, MT-TE, CCNI, MBD3L1, TJP2, CCL17, RPL34P20, AL691432.2, LINC00989, C1QL1,
ENSG00000249079, FAM86DP, ASPM, CD28, RBL2, ENSG00000274272, MIR4645, KRT8P20, INHBC, CCT7, LINC02458, ENSG00000229287, AC013356.2, LINC02725, LOC124900453, AL360089.1, LINC02783, PCIF1, GPALPP1, AC005696.1, AL354811.1, ENSG00000250816, SH3GLB1, ENSG00000273586, RPS20P15,
OCA2, POLR3A, NTRAS, DNAJB6P8, THNSL2, PDE6C, AC083843.2, FBXO27, LNPEP, ENSG00000253667, FGF19, ENSG00000226944, TTPA, LINC02753, COX7CP3, ACAP3, SACS, PTCHD1, METTL23, MTCO2P31, FGFR1, LINC02270, TOB1, AC010761.4, PLEKHG1,
ENSG00000235555, ENSG00000248716, AC027698.1, RORA, JPX, THPO, ENSG00000169253, AC011912.1, PCDH9-AS2, RPS3AP38, AZIN1, METTL14-DT, RPS17P12, LEF1-AS1, NUMA1, AC005703.2, SLC18B1, PSMD10P3, LOC105372747, SNORD6, CNTFR, RNU4-2, AZI2, AL162400.2, SST,
AL358472.3, AC039056.1, ZNF484, CEP170, ENSG00000237363, ENSG00000255977, LINC02762, ZNF593, ENSG00000199815, ENSG00000228450, ENSG00000236405, IGFBP2, SH3YL1, TSPAN31, TEX29, SLC25A6P6, LOC124903423, ENSG00000224078, ENSG00000279404, VLDLR-AS1, ZNF614, LMNB1, ENSG00000270655, ENSG00000248394, AC104187.1,
INSL4, ARL6IP4, LOC124900242, LINC01824, ENSG00000240429, RN7SKP32, IGLL5, FRS2, LOC105377672, RPL5P5, AL360270.3, MTCO3P2, OR6B3, SPINK2, KRTAP22-2, ANAPC1, ENSG00000219870, BARX1-DT, G0S2, ENSG00000255063, C3orf80, LINC01555, ENSG00000228445, ENSG00000279600, ENSG00000234175,
ENSG00000251775, ENSG00000255400, ENSG00000229550, NDUFAF2P1, RNA5-8SP7, ENSG00000249245, CDH22, SAXO1, BSG, RPS15AP25, RDXP1, ENSG00000250082, ENSG00000204529, JAKMIP1, LOC105370906, ENSG00000257231, GTPBP8, LOC100887072, ENSG00000260488, ENSG00000277542, IL22RA1, ENSG00000231764, LOC124900333, ENSG00000254798, CORO7

Factor: AR (androgen receptor)
